Set: alveolar lamellar body
Species: Homo sapiens
Database: Harmonizome dataset GO Cellular Component Annotations 2025
Description: A specialized secretory organelle found in type II pneumocytes and involved in the synthesis, secretion, and reutilization of pulmonary surfactant. (Gene Ontology, GO_0097208)
Link: http://amigo.geneontology.org/amigo/term/GO:0097208
Set type: cellular component
Association: gene-cellular component associations from curated gene annotations
Measurement: association by literature curation

Genes (7):
- SFTPB (surfactant protein B)
- ABCA3 (ATP binding cassette subfamily A member 3)
- LAMP3 (lysosome associated membrane protein 3)
- CTSH (cathepsin H)
- TMEM63B (transmembrane protein 63B)
- NAPSA (napsin A aspartic peptidase)
- SFTPC (surfactant protein C)
